Organism: Mus musculus
Source: Gene Ontology annotations
Aspect: molecular function
Evidence codes: IEA electronic annotation; ISO sequence orthology; ISS sequence or structural similarity

Genes annotated directly (2):
- Gal (galanin and GMAP prepropeptide): enables, ISS; IEA; ISO
- Spx (spexin hormone): enables, ISS; ISO

GO term: type 2 galanin receptor binding
Binding to a type 2 galanin receptor.
Identifier: GO:0031765
Parent terms: is a galanin receptor binding
